Bean yellow mosaic virus: curated Gene Ontology annotations
Source: UniProt-GOA
Evidence codes: ISS sequence or structural similarity

host cell cytoplasm (cellular component, GO:0030430)
- P17765 (Genome polyprotein): located in, ISS

host cell cytoplasmic vesicle (cellular component, GO:0044161)
- P17765: located in, ISS

host cell nucleus (cellular component, GO:0042025)
- P17765: located in, ISS
